microRNA set: mammary gland involution (GO:0060056)
Species: Rattus norvegicus
Database: miEAA, GO Annotations indirect mature

microRNAs (4):
- rno-miR-9a-5p
- rno-miR-27b-3p
- rno-miR-190a-5p
- rno-miR-146a-5p
